Diamond-Blackfan anemia 6
Homo sapiens, Alliance of Genome Resources disease annotations

A Diamond-Blackfan anemia that has material basis in heterozygous mutation in the RPL5 gene on chromosome 1p22.1.

Identifier: DOID:0111879
Synonyms: Aase Smith Syndrome 2; Aase-Smith syndrome II; anemia and triphalangeal thumbs; congenital anemia and triphalangeal thumbs; DBA6; hypoplastic anemia-triphalangeal thumbs, Aase-Smith type
Parent terms: is a autosomal dominant disease; is a Diamond-Blackfan anemia
Evidence codes: IAGP association of genotype and phenotype; IEA electronic annotation

Associated genes (1):
- RPL5 (ribosomal protein L5): implicated, IAGP PMID:20378560; IAGP PMID:19773262; IAGP PMID:25132370; 4 more | implicated via orthology, IEA based on Rpl5 (Mmu)
